Disease: trimellitic anhydride allergic asthma
Species: Homo sapiens
Database: Rat Genome Database disease ontology annotations
Description: An allergic asthma that has allergic trigger trimellitic anhydride.
Identifier: DOID:0040047
Synonyms: allergic asthma to TMA
Parent terms: is a allergic asthma
Evidence codes: ISO sequence orthology

Genes annotated directly (3):
- TRPV1 (transient receptor potential cation channel subfamily V member 1): ISO PMID:30716586
- TRPV2 (transient receptor potential cation channel subfamily V member 2): ISO PMID:30716586
- TRPA1 (transient receptor potential cation channel subfamily A member 1): ISO PMID:30716586
